Disease: xeroderma pigmentosum group F
Species: Rattus norvegicus
Database: Rat Genome Database disease ontology annotations
Description: A xeroderma pigmentosum characterized by milder symptoms and later onset of skin cancer that has material basis in homozygous or compound heterozygous mutation in the ERCC4 gene on chromosome 16p13.
Identifier: DOID:0110848
Synonyms: Xeroderma Pigmentosum, Complementation Group F; xeroderma pigmentosum, type F; xeroderma pigmentosum, type F/Cockayne syndrome; xeroderma pigmentosum VI; XP6; XPF
Parent terms: is a xeroderma pigmentosum
Evidence codes: ISO sequence orthology; ISS sequence or structural similarity

Genes annotated directly (1):
- Ercc4 (ERCC excision repair 4, endonuclease catalytic subunit): ISO from CTD; ISO from OMIM; ISO from ClinVar PMID:17183314; 1 more
